Organism: Mus musculus
Source: Alliance of Genome Resources disease annotations
Evidence codes: IEA electronic annotation

Associated genes (1):
- Il1rn (interleukin 1 receptor antagonist): implicated via orthology, IEA based on IL1RN (Hsa)

Disease: dacryocystitis
An acute inflammation of lacrimal passage that is characterized by inflammation of the lacrimal sac, has symptom conjunctivitis and has symptom purulent discharge.
Identifier: DOID:9938
Synonyms: dacryocystitides
Parent terms: is a lacrimal apparatus disease; is a acute inflammation of lacrimal passage
